GO term: DNA ligase IV complex
Species: Canis lupus familiaris
Database: Gene Ontology annotations
Description: A eukaryotically conserved protein complex that contains DNA ligase IV and is involved in DNA repair by non-homologous end joining; in addition to the ligase, the complex also contains XRCC4 or a homolog, e.g. Saccharomyces Lif1p.
Identifier: GO:0032807
Synonyms: DNA ligase IV-XRCC4 complex
Parent terms: is a nonhomologous end joining complex; is a nuclear protein-containing complex
Aspect: cellular component
Evidence codes: IBA biological aspect of ancestor; IEA electronic annotation

Genes annotated directly (3):
- LIG4 (DNA ligase 4): part of, IBA; IEA
- NHEJ1 (non-homologous end joining factor 1): part of, IEA
- XRCC4 (X-ray repair cross complementing 4): part of, IBA; IEA
